Organism: Danio rerio
Source: Gene Ontology annotations
Aspect: biological process
Evidence codes: IBA biological aspect of ancestor; IEA electronic annotation; IMP mutant phenotype; ISS sequence or structural similarity

Genes annotated directly (4):
- ajm1 (apical junction component 1 homolog): involved in, IEA; IBA
- prkci (protein kinase C, iota): involved in, ISS
- popdc1 (popeye domain cAMP effector 1): acts upstream of or within, IMP PMID:24741362
- cdh5 (cadherin 5): acts upstream of or within positive effect, IMP PMID:30171187 | involved in, IEA

Genes annotated directly: involved in, IBA (5):
lims1, cldn7b, tjp3, cldn7a, tjp2a

Genes annotated directly: involved in, IEA (21):
si:ch211-186j3.6, cdh7a, cdh22, cdh24a, dsg2.2, dsg2l, si:dkey-22o22.2, si:ch73-74h11.1, cdh8, cdh12a, cdh26.2, cdh26.1, cdh11, cdh24b, dsg2.1, dsc2l, cdh12b, unm_hu7912, cdh27, cdh10b, cdh19

Further genes annotated to more specific terms (48):
adamtsl4 afdnb ccm2 cdh1 cdh13 cdh15 cdh2 cdh28 cdh30 cdh31 cdhr5-rs cdhr5a cdhr5b cldn19 cldn28 cldn5b ctnna1 dspa dspb fyna grhl1 heg1 inavaa inf2 jupa
lsr magi2a mapk7 marveld2a marveld2b nphs1 oclna oclnb patj pkp2 pleca plecb plekha7a rab13 si:busm1-71b9.3 si:ch211-250n8.1 si:ch73-61d6.3 si:dkey-30c15.12 slc39a9 tjp1b yes1 zmp:0000000625 znf703

GO term: cell-cell junction organization
A process that is carried out at the cellular level which results in the assembly, arrangement of constituent parts, or disassembly of a cell-cell junction. A cell-cell junction is a specialized region of connection between two cells.
Identifier: GO:0045216
Synonyms: cell-cell junction assembly and maintenance; cell-cell junction organisation; intercellular junction assembly and maintenance
Parent terms: is a cell junction organization
Child terms with annotated genes: desmosome organization (9); cell-cell junction assembly (38); adherens junction organization (31); cell-cell junction maintenance (11); tight junction organization (14)
